Organism: Homo sapiens
Source: Harmonizome dataset GO Biological Process Annotations 2015
Set type: biological process

Genes (698):
CLN8, DCTPP1, ACACA, DHFR, LIPC, MUTYH, NPPA, MTMR4, PDE2A, ATP6V0A1, NTHL1, ACP6, INPP5B, RRM2B, RORA, PFKP, AK2, HMGCR, AGPAT3, UCK2, LPCAT3, FBP1, PLAAT4, PIK3CA, PLCD1,
DHFR2, GFUS, FMO1, PIGM, PIGW, PIP4K2C, PCYT1A, GPD2, UGP2, GUCY1B1, MTMR6, NMNAT3, PMVK, DCTD, UQCRC1, NMRK2, SHPK, PGS1, SNCA, PIP5KL1, DBI, UQCRC2, PLA2G4C, INPP5K, AK6,
NME9, OGDH, FUT8, CLN3, IPPK, CD81, VPS9D1, HADHB, ENPP2, GPCPD1, SURF1, PIGZ, PIK3R6, TPTE2, PPIP5K2, PIP5K1B, PRPS1, LPCAT4, GPX4, UNG, NAXE, ATIC, CALCRL, G6PC1, PANK2,
TEFM, ITPKC, MOCS3, NDUFS1, GUK1, RPE, PNKP, PDE3B, SLC25A13, NUDT18, RRM2, SLC35B2, BPNT2, LGALS13, PIGQ, TYMP, CROT, PPARD, SLC44A1, MT-CO1, ADCY9, PLA2G4F, SULT1C4, NT5C, PLCB3,
G6PC3, PLCB2, FADS1, COASY, PDE1A, TDG, MECP2, SULT1A2, PRPS2, NME1, NADK, PI4KB, IDH1, PLCH2, SERAC1, GFPT1, SPTLC2, INPPL1, GPAT2, CYB5R4, DPM1, ENPP1, FIG4, SMPD3, AFMID,
TAFAZZIN, TJP2, AK1, FAR1, PMM2, SULT2A1, AK7, SULT1C2, HKDC1, PANK3, GUCY2F, ARF3, PDE8B, MAPDA, ALDOC, PLCD3, CSGALNACT1, SLC26A1, DUT, IDI1, PRPS1L1, FLAD1, PTPMT1, AMPD2, ADCY8,
GUCY2C, HADHA, PLD4, PLA2G1B, ADCY6, SLC27A1, GGPS1, FGF2, GMPS, NUDT12, ADCY2, REXO2, CNP, LPCAT1, PGAP2, ATP6V0A4, SH3YL1, GPD1L, MPP3, SRD5A3, ASPDH, SULT1B1, ITPKB, PLA2G5, DGUOK,
UQCRB, GMPPB, ENTPD4, DLG2, ANGPTL3, MTMR7, NUDT15, GPHN, PIK3C2B, TKT, SMPDL3A, CACNB4, INPP5A, UPP1, PIK3R2, PIGG, PDE7B, SGMS2, UMPS, INPP5E, IP6K3, EXTL2, MBOAT1, GK2, ADCYAP1,
PLSCR1, PLCZ1, ATP5ME, CGAS, MDH1, CMPK2, TPK1, GPAT4, GPAM, ATP5PO, PI4KA, GPLD1, CWH43, GARS1, HK1, FDFT1, HK3, DGAT2, PDE6A, ITPKA, AMPD1, SLC44A2, ADCY7, PTGS2, PYURF,
PFKFB3, MPI, PNPO, THTPA, THEM5, ATP5F1D, PIKFYVE, SULT2B1, LPL, PGM3, RRM1, PIGV, PFKM, PPAT, ATP5MC3, NAPEPLD, NUDT3, AK8, NT5E, HPRT1, DPAGT1, SACM1L, LPIN1, PIP5K1C, GUCY1A1,
ENTPD1, ENTPD5, DCK, PAFAH1B1, QPRT, KCNAB2, PLCH1, ALDH5A1, PIGX, NMRK1, MINPP1, ATP5F1C, PPCS, MPP1, PCSK9, MLYCD, OGA, GPD1, SULT4A1, PLA2G4E, SYNJ1, FABP5, PFKFB1, CSF1R, PTAFR,
G6PD, PNPLA6, SERINC5, LPIN3, NIF3L1, NDUFA10, NT5M, PNPLA2, SULT1E1, DCXR, PHEX, CETP, PIK3R4, GNPNAT1, RNASEH2B, UPP2, MOCS1, PIK3CB, ATP5F1E, ADCY5, CHAT, PDE4D, PGM2, PLCB1, ADK,
PHOSPHO1, MVD, INPP5D, PNPLA3, AGPAT5, AGPAT2, IPMK, PIGP, NPPC, MTMR1, OC90, SAMD8, SLC35B3, CASK, CKM, ISYNA1, DLG4, CDIPT, PFKFB4, RPIA, NUDT7, ADM, MVK, PDXK, PTDSS1,
PDE8A, UGGT2, PON1, PEMT, GMDS, SLC44A3, PLB1, SPHK2, SERINC3, CDS1, NUDT4, PANK4, PDE6B, LCLAT1, PDE7A, UGDH, GUCY1A2, STOML2, PLAAT3, PLA2G2F, ARF1, LCAT, PTEN, PIGU, NUDT1,
DPM2, LIPG, CAT, PDE4A, NME4, PLA2G3, AMPD3, ACSL6, ADCY1, UCN2, MTHFD2L, PIGF, CHKB, CEPT1, PFKFB2, ENPP3, FIGNL1, MGAT1, TGDS, NT5C2, KMO, GALT, MPG, PTDSS2, ITPA,
PRPSAP2, LDHC, SULT1A1, IMPA2, TAMM41, PCYT2, PDE11A, TCIRG1, GPAT3, PCK2, PLA2G6, DGKE, MTMR14, CTNS, PLCE1, PIGA, NUDT11, PLCG1, ASPG, DERA, UXS1, B4GALNT2, UAP1, INPP4A, GATA6,
ATP5PB, PIP4K2B, DNPH1, UPRT, LPIN2, MT-ATP8, NUDT10, CRLS1, AQP1, GUCA2B, PDXP, PLCB4, TGFB1, CMPK1, ACHE, ATP6V1B2, PLA2G2D, LDHB, NT5C3A, AK3, INPP1, PLA2G10, DLG1, HTR2B, MTHFD1,
NT5C1A, PLD1, TYMS, PLPP3, CHPT1, PMM1, MBOAT2, GCK, IMPDH1, OCRL, PIK3C3, PIGB, PLA2G4D, CDS2, PYGL, PLD6, PFAS, GPX1, ABHD3, TALDO1, OGG1, SLC44A4, PIP4K2A, PIP5K1A, NMNAT1,
NME6, SLC35D1, ALOX15, PLA2G2A, APOA1, IDI2, DOLK, PKLR, PRTFDC1, UQCRH, GDA, PIK3R3, PAPSS1, ALDOA, NME5, HEXB, PDE1B, SGPP1, ITPK1, SMUG1, SMPD1, SYNJ2, DGAT1, PIK3C2G, MCCC2,
AGPAT4, VAC14, AK9, ACOT7, UCK1, ADSS2, ADSL, DPYD, PITPNM3, ACACB, RFK, ATP5PF, PLD3, IP6K1, ADA, NSF, INPP5J, FITM2, GNPAT, GART, TPI1, PDE4C, PI4K2A, TP53I3, PIGH,
ABHD12, NME3, PLAA, CTPS1, NPR2, MSH2, DOLPP1, GMPR2, MOCOS, PIK3R1, PLA2G12A, PIK3C2A, SMG1, ATP5MG, NFS1, ATP6V1A, FHIT, PRKAG2, KARS1, PLEK, FXN, APOA2, DHDDS, HTR2C, ATM,
ENTPD8, ACLY, PDGFRB, SPTLC1, LYST, PDE5A, PDE4B, SMPD4, FMO2, CAD, ABHD5, PTH, KYNU, H6PD, MDH2, PUDP, PIGO, GMPR, ATP6V1B1, GPI, GK, PAPSS2, HINT1, NAXD, ADCY10,
NME7, PIK3R5, HAAO, PIGC, NADSYN1, XDH, TK1, NUDT16, UCKL1, G6PC2, ME1, MT-ATP6, NMNAT2, PLCD4, DMAC2L, NUDT5, SLC44A5, SMARCAD1, GUCY2D, UGGT1, PFKL, MTM1, CARD11, TK2, PGD,
ATP5F1B, SMPD2, FITM1, PNPLA8, NPPB, PLBD1, SLC26A2, NOX1, ENTPD3, ATP7A, PPCDC, SERINC2, ADORA2A, PLD2, PIGN, PNLIPRP2, PRDX6, APRT, CPS1, ACP3, NIPSNAP2, TAAR1, SELENOI, ETNK2, ENTPD2,
MPPE1, ATP5MGL, PGLS, ATP5MF, GLYR1, PDE3A, TBPL1, RAMP2, HK2, MGLL, NAPRT, ADSS1, PIK3CD, MTMR2, BPNT1, SERINC4, RP2, ATP5MC2, PIGY, MCEE, DHODH, PTHLH, ADCY3, IMPDH2, GFPT2,
PAICS, PNP, SAMHD1, APOA5, ATP6V0A2, MOCS2, PIGL, NME8, PISD, AJUBA, PANK1, IP6K2, ENPP7, DPM3, CHKA, LPGAT1, NKX2-1, PGAP3, GNE, ADCY4, ATP2B2, PITPNB, NUDT9, SMPDL3B, PCYT1B,
PRPSAP1, ATP5PD, PLA2G4A, MBOAT7, INPP5F, MTMR3, IMPA1, AK5, PLA1A, ATP5MC1, PDE10A, BAD, PTGIS, CTPS2, MBD4, AGPAT1, FDPS, PI4K2B, DTYMK, NADK2, ATP5F1A, SERINC1, NAMPT, PPIP5K1, HIBADH,
PIK3CG, PLA2G2E, IDH3B, GCH1, CHCHD10, GMPPA, SLC25A25, INPP4B, NT5C3B, SGMS1, ALDOB, NPR1, PLA2G15, SLC35A3, ETNK1, DRD2, DCAKD, MPP2, PLCG2, RPEL1, DLG3, MAGI3, LPCAT2

Gene list: organophosphate metabolic process
The chemical reactions and pathways involving organophosphates, any phosphate-containing organic compound. (Gene Ontology, GO_0019637)
Link: http://amigo.geneontology.org/amigo/term/GO:0019637
